# hypertension, renal

Organism: Homo sapiens
Source: Harmonizome dataset GAD Gene-Disease Associations
Set type: disease
Association: gene-disease associations curated from genetic association studies
Measurement: genetic association by data aggregation from genome-wide association and other genetic association studies

Genes (8):
ACE, AGT, AGTR1, CYP2C9, DRD1, GRK4, NAT8, NOS3
